PEX2 (Saccharomyces cerevisiae): relations recorded in curated interaction databases

PEX2 interacts with CCR4 (BioGRID) [PMID 29158339]; PEX10 (IntAct/BioGRID) [PMID 12667447, 19687296, 22471590, 22500805]; PEX12 (IntAct/BioGRID) [PMID 12667447, 19687296, 22471590, 22500805]; PEX13 (IntAct/BioGRID) [PMID 12667447, 19687296, 22500805]; PEX14 (IntAct/BioGRID) [PMID 12667447, 19687296, 22375831, 22500805, 26644516, 27823812]; PEX19 (BioGRID) [PMID 12876220]; PEX5 (IntAct/BioGRID) [PMID 12667447, 19687296]; SLF1 (BioGRID) [PMID 22271760].
PEX2 is in a complex with PEX10 (IntAct) [PMID 14681455, 20079383]; PEX12 (IntAct) [PMID 14681455, 20079383].